lipid metabolic process
Candida dubliniensis CD36, Gene Ontology annotations

The chemical reactions and pathways involving lipids, compounds soluble in an organic solvent but not, or sparingly, in an aqueous solvent. Includes fatty acids; neutral fats, other fatty-acid esters, and soaps; long-chain (fatty) alcohols and waxes; sphingoids and other long-chain bases; glycolipids, phospholipids and sphingolipids; and carotenes, polyprenols, sterols, terpenes and other isoprenoids.

Identifier: GO:0006629
Synonyms: lipid metabolism
Parent terms: is a primary metabolic process
Child terms with annotated genes: fatty acid metabolic process (14); neutral lipid metabolic process (2); phospholipid metabolic process (36); sphingolipid metabolic process (5); isoprenoid metabolic process (8); steroid metabolic process (8); lipid biosynthetic process (51); lipid catabolic process (20); lipid modification (2); glycerolipid metabolic process (19); fatty acid derivative metabolic process (1); liposaccharide metabolic process (6)
Aspect: biological process
Evidence codes: IEA electronic annotation

Genes annotated directly: acts upstream of or within, IEA (25):
- ATG15 (triglyceride lipase)
- CD36_00990 (trans-2-enoyl-CoA reductase (NADPH))
- CD36_16740 (uncharacterized protein)
- CD36_21710 (sterol esterase)
- CD36_33890 (lysophospholipase)
- CD36_40950 (bifunctional triglyceride lipase/lysophosphatidylethanolamine acyltransferase)
- CD36_41100 (putative lipase)
- CD36_61100 (uncharacterized protein)
- CD36_62630 (phosphatidylglycerol phospholipase)
- CD36_80370 (uncharacterized protein)
- DES1 (Des1p)
- DFG10 (putative polyprenol reductase)
- FAD2 (Fad2p)
- FAD3 (Fad3p)
- FGR22 (Fgr22p)
- GDE1 (glycerophosphocholine phosphodiesterase)
- LRO1 (phospholipid:diacylglycerol acyltransferase)
- OLE1 (stearoyl-CoA 9-desaturase)
- OLE2 (Ole2p)
- PHO81 (Pho81p)
- PLC1 (phosphatidylinositol phospholipase C)
- PLC2 (Plc2p)
- SCS7 (fatty acid alpha-hydroxylase)
- SLD1 (Sld1p)
- TGL99 (Tgl99p)

Further genes annotated to more specific terms (78):
- LAC1 (Lac1p)
- SUR2 (sphingosine hydroxylase)
- ERG3 (C-5 sterol desaturase)
- PLB1 (Plb1p)
- CD36_00110 (cardiolipin synthase)
- FAS1 (tetrafunctional fatty acid synthase subunit)
- ERG6 (sterol 24-C-methyltransferase)
- LAB5 (putative lipoate synthase)
- ERG251 (Erg251p)
- ERG1 (squalene monooxygenase)
- HAL21 (putative 3'(2'),5 bisphosphonucleoside 3'(2')-phosphohydrolase)
- PLB5 (Plb5p)
- CD36_80430 (uncharacterized protein)
- CD36_60180 (uncharacterized protein)
- LIP10 (Lip10p)
- CD36_25670 (trans-hexaprenyltranstransferase)
- PXP2 (Pxp2p)
- MSS4 (1-phosphatidylinositol-4-phosphate 5-kinase)
- VPS34 (phosphatidylinositol 3-kinase)
- CD36_72560 (lipase family protein)
- LIP4 (Lip4p)
- ERG27 (3-keto-steroid reductase)
- CD36_53210 (uncharacterized protein)
- PSD2 (phosphatidylserine decarboxylase 2)
- ACP12 (acyl carrier protein)
- POX1-3 (acyl-CoA oxidase)
- CHO2 (phosphatidylethanolamine N-methyltransferase)
- CD36_44870 (CDP-diacylglycerol--inositol 3-phosphatidyltransferase)
- LIP2 (Lip2p)
- HAL22 (Hal22p)
- ERG4 (delta(24(24(1)))-sterol reductase)
- PLB2 (Plb2p)
- ERG25 (methylsterol monooxygenase)
- ERG7 (lanosterol synthase)
- ACC1 (acetyl-CoA carboxylase)
- CD36_04900 (uncharacterized protein)
- CHO1 (CDP-diacylglycerol-serine O-phosphatidyltransferase)
- IDI1 (isopentenyl-diphosphate delta-isomerase)
- CD36_72520 (lipase family protein)
- CD36_02120 (uncharacterized protein)
- HMG1 (hydroxymethylglutaryl-CoA reductase (NADPH))
- LIP3 (Lip3p)
- LIP1 (Lip1p)
- TAZ1 (lysophosphatidylcholine acyltransferase)
- BTS1 (farnesyltranstransferase)
- SPO1 (putative carboxylic ester hydrolase)
- FAB1 (1-phosphatidylinositol-3-phosphate 5-kinase)
- ERG9 (bifunctional farnesyl-diphosphate farnesyltransferase/squalene synthase)
- YDC1 (alkaline dihydroceramidase)
- PLB4.5 (Plb4.5p)
- PLD1 (phospholipase D)
- DPP1 (Dpp1p)
- PTH1 (putative phosphatidate cytidylyltransferase)
- PPT2 (holo-)
- FAS2 (trifunctional fatty acid synthase subunit)
- CD36_54810 (uncharacterized protein)
- CD36_21010 (uncharacterized protein)
- LIP6 (Lip6p)
- ERG12 (mevalonate kinase)
- PLB3 (lysophospholipase)
- DAP1 (Dap1p)
- ACP1 (Acp1p)
- ERG24 (delta(14)-sterol reductase)
- CD36_21510 (uncharacterized protein)
- LIP7 (Lip7p)
- CD36_22490 (phosphatidylinositol-3-/phosphoinositide 5-phosphatase)
- PSD1 (phosphatidylserine decarboxylase 1)
- MVD (diphosphomevalonate decarboxylase)
- ERG13 (hydroxymethylglutaryl-CoA synthase)
- CEM1 (fatty acid synthase)
- SPT14 (phosphatidylinositol N-acetylglucosaminyltransferase)
- CD36_10960 (phosphatase PAP2 family protein)
- SLC1 (1-acylglycerol-3-phosphate O-acyltransferase)
- ERG26 (sterol-4-alpha-carboxylate 3-dehydrogenase (decarboxylating))
- CD36_72380 (bifunctional diacylglycerol cholinephosphotransferase/ethanolaminephosphotransferase)
- LIP8 (Lip8p)
- POX1 (Pox1p)
- INO1 (inositol-3-phosphate synthase)
